monoatomic cation transmembrane transport (GO:0098655)
Rattus norvegicus, miEAA, GO Annotations indirect mature

microRNAs (3):
- rno-miR-139-5p
- rno-miR-1-3p
- rno-miR-132-3p
